Compound: zorifertinib
Species: Homo sapiens
Database: Probes & Drugs

Targets (5):
- EGFR (epidermal growth factor receptor): inhibitor; biochemical pActivity 8.83; cellular pActivity 8.13; drug target
- KDR (kinase insert domain receptor): biochemical pActivity 6.81
- DRD2 (dopamine receptor D2): biochemical pActivity 6.1
- KCNH2 (potassium voltage-gated channel subfamily H member 2): inhibitor; biochemical pActivity 4.88
- SRC (SRC proto-oncogene, non-receptor tyrosine kinase): biochemical pActivity 6.21
